Organism: Homo sapiens
Source: Enrichr library BioPlex 2017
Set type: proteins that physically interact with the named protein or belong to its complex
Resource: http://bioplex.hms.harvard.edu/

Genes (10):
MRPL10, MRPL28, MRPL35, MRPL39, MRPL4, MRPL42, MRPL47, MRPL50, MRPS30, RPS8

Set: MRPL2
